Signature: Breast_O'Brien07_Top100GoodPrognosisGenes
Species: Homo sapiens
Database: GeneSigDB
Description: Supplementary Table SIa- Top 100 genes associated with good prognosis identified using Between Group Analysis in a re-analysis of the van't Veer /et al./ breast cancer dataset   The supplementary tables were not available on the website  therefore obtained through email communication with author.
Tissue: Breast
Study organism: Human
Platform: Agilent Array (custom)
Source paper: PMID 17205517, Top100GoodPrognosisGenes1

Genes (88):
- AKR7A3 (aldo-keto reductase family 7 member A3)
- PIEZO2 (piezo type mechanosensitive ion channel component 2)
- SLC7A2 (solute carrier family 7 member 2)
- SCGB1D2 (secretoglobin family 1D member 2)
- TMC5 (transmembrane channel like 5)
- PRR15 (proline rich 15)
- ASPN (asporin)
- PGR (progesterone receptor)
- PCSK6 (proprotein convertase subtilisin/kexin type 6)
- RAB27B (RAB27B, member RAS oncogene family)
- CHPT1 (choline phosphotransferase 1)
- PHYHD1 (phytanoyl-CoA dioxygenase domain containing 1)
- GALNT6 (polypeptide N-acetylgalactosaminyltransferase 6)
- TPSAB1 (tryptase alpha/beta 1)
- C4A (complement C4A (Chido/Rodgers blood group))
- XBP1 (X-box binding protein 1)
- ESR1 (estrogen receptor 1)
- INPP5J (inositol polyphosphate-5-phosphatase J)
- ALB (albumin)
- CFB (complement factor B)
- SCUBE2 (signal peptide, CUB domain and EGF like domain containing 2)
- MYB (MYB proto-oncogene, transcription factor)
- COL14A1 (collagen type XIV alpha 1 chain)
- SEC14L2 (SEC14 like lipid binding 2)
- DHRS2 (dehydrogenase/reductase 2)
- CLIC6 (CLIC family member 6)
- AZGP1 (alpha-2-glycoprotein 1, zinc-binding)
- AMPH (amphiphysin)
- PLAAT5 (phospholipase A and acyltransferase 5)
- NAT1 (N-acetyltransferase 1)
- ACADSB (acyl-CoA dehydrogenase short/branched chain)
- MSX2 (msh homeobox 2)
- GFRA1 (GDNF family receptor alpha 1)
- AFF3 (ALF transcription elongation factor 3)
- FLT3 (fms related receptor tyrosine kinase 3)
- TRH (thyrotropin releasing hormone)
- AGR2 (anterior gradient 2, protein disulphide isomerase family member)
- ZBTB16 (zinc finger and BTB domain containing 16)
- GRP (gastrin releasing peptide)
- TFF3 (trefoil factor 3)
- SCGB2A2 (secretoglobin family 2A member 2)
- HSPA2 (heat shock protein family A (Hsp70) member 2)
- FST (follistatin)
- NPY1R (neuropeptide Y receptor Y1)
- RBM24 (RNA binding motif protein 24)
- FBP1 (fructose-bisphosphatase 1)
- SLC6A4 (solute carrier family 6 member 4)
- GSTM3 (glutathione S-transferase mu 3)
- FGF18 (fibroblast growth factor 18)
- TGFB3 (transforming growth factor beta 3)
- SLC1A1 (solute carrier family 1 member 1)
- SHISA2 (shisa family member 2)
- SOWAHA (sosondowah ankyrin repeat domain family member A)
- AGTR1 (angiotensin II receptor type 1)
- THSD4 (thrombospondin type 1 domain containing 4)
- DNALI1 (dynein axonemal light intermediate chain 1)
- SYNPO2L (synaptopodin 2 like)
- ZG16B (zymogen granule protein 16B)
- TBC1D9 (TBC1 domain family member 9)
- MATN3 (matrilin 3)
- TPSG1 (tryptase gamma 1)
- GATA3 (GATA binding protein 3)
- TCN1 (transcobalamin 1)
- FOXA1 (forkhead box A1)
- REEP6 (receptor accessory protein 6)
- C1QTNF3 (C1q and TNF related 3)
- TFF1 (trefoil factor 1)
- TBX3 (T-box transcription factor 3)
- CCDC74B (coiled-coil domain containing 74B)
- PTGER3 (prostaglandin E receptor 3)
- TPRG1 (tumor protein p63 regulated 1)
- PTHLH (parathyroid hormone like hormone)
- SERPINA3 (serpin family A member 3)
- LYPD6 (LY6/PLAUR domain containing 6)
- NOVA1 (NOVA alternative splicing regulator 1)
- DUSP4 (dual specificity phosphatase 4)
- SLITRK6 (SLIT and NTRK like family member 6)
- SUSD3 (sushi domain containing 3)
- SLC27A2 (solute carrier family 27 member 2)
- NDP (norrin cystine knot growth factor NDP)
- PDZK1 (PDZ domain containing 1)
- AGR3 (anterior gradient 3, protein disulphide isomerase family member)
- ERBB4 (erb-b2 receptor tyrosine kinase 4)
- ZNF385B (zinc finger protein 385B)
- CXCL14 (C-X-C motif chemokine ligand 14)
- CLSTN2 (calsyntenin 2)
- TCIM (transcriptional and immune response regulator)
- KRT18 (keratin 18)
